# inpatients

Organism: Homo sapiens
Source: Harmonizome dataset GeneRIF Biological Term Annotations
Set type: biological term
Association: gene-biological term associations from literature-supported statements describing functions of genes
Measurement: association by literature curation

Genes (13):
- HTR1A (5-hydroxytryptamine receptor 1A)
- SLC6A4 (solute carrier family 6 member 4)
- HTR2A (5-hydroxytryptamine receptor 2A)
- NPPB (natriuretic peptide B)
- IGF1 (insulin like growth factor 1)
- FGF23 (fibroblast growth factor 23)
- DRD3 (dopamine receptor D3)
- DTNBP1 (dystrobrevin binding protein 1)
- HP (haptoglobin)
- CYP2D6 (cytochrome P450 family 2 subfamily D member 6 (gene/pseudogene))
- ENG (endoglin)
- HTR2C (5-hydroxytryptamine receptor 2C)
- NOTCH3 (notch receptor 3)
